Mxi1 (MAX interactor 1, dimerization protein) (part 1 of 2)
Mus musculus, TFLink, small- and large-scale evidence

Targets (6551):
1110004F10Rik, 1600014C23Rik, 1700001O22Rik, 1700010I14Rik, 1700056E22Rik, 1810010H24Rik, 1810024B03Rik, 1810062G17Rik, 2210016L21Rik, 2210418O10Rik, 2310033P09Rik, 2310061I04Rik, 2610318N02Rik, 2810021J22Rik, 3110070M22Rik, 4833439L19Rik, 4930404H24Rik, 4930503L19Rik, 4930519P11Rik, 4930535I16Rik, 4930553M12Rik, 4930558K02Rik, 4931422A03Rik, 4933406P04Rik, 4933408J17Rik,
6430550D23Rik, 9130213A22Rik, 9530068E07Rik, A430033K04Rik, A630001G21Rik, A730061H03Rik, A730071L15Rik, A830005F24Rik, A930009A15Rik, A930033H14Rik, Aaas, Aacs, Aagab, Aamdc, Aamp, Aar2, Aars1, Aasdh, Abca1, Abca17, Abca3, Abca5, Abca7, Abca8b, Abcb6,
Abcb8, Abcc1, Abcc10, Abcc4, Abcc5, Abcd1, Abcd3, Abcd4, Abcf2, Abcf3, Abcg1, Abcg2, Abhd11, Abhd14a, Abhd14b, Abhd15, Abhd17a, Abhd17b, Abhd17c, Abhd18, Abhd4, Abhd6, Abi1, Abi2, Abi3,
Abl1, Abl2, Abraxas1, Abraxas2, Abt1, Abtb1, Abtb2, Acaa2, Acaca, Acacb, Acad10, Acad11, Acad12, Acad8, Acad9, Acadsb, Acap2, Acap3, Acat1, Acbd4, Acbd5, Acbd6, Acbd7, Accs, Ache,
Acin1, Acly, Aco1, Acot2, Acot6, Acot7, Acot8, Acot9, Acox1, Acox3, Acp1, Acp2, Acp6, Acsf2, Acsf3, Acsl1, Acsl6, Acss2, Actl6a, Actl6b, Actn4, Actr1a, Actr2, Actr3b, Actr6,
Actr8, Actrt3, Acvr1b, Acvr2a, Acvr2b, Acy1, Acyp1, Ada, Adam11, Adam15, Adam19, Adam3, Adam9, Adamts17, Adamts3, Adamts6, Adamtsl5, Adap1, Adar, Adat1, Adck1, Adck2, Adck5, Adcy6, Adcy7,
Add1, Add2, Add3, Adgre5, Adgrg5, Adh5, Adhfe1, Adipor2, Adnp, Ado, Adora2a, Adora3, Adpgk, Adprm, Adprs, Adra1a, Adrm1, Adsl, Adss1, Adss2, Aebp2, Aen, Afap1, Aff1, Afg1l,
Afg2a, Afg3l2, Afmid, Aftph, Agap3, Agbl3, Agbl5, Agfg1, Agfg2, Aggf1, Ago1, Ago2, Ago3, Agpat2, Agpat4, Agrn, Agtpbp1, Ahctf1, Ahcyl1, Ahcyl2, Ahi1, Ahsa1, Ahsa2, AI854703, Aida,
Aifm1, Aifm2, Aim2, Aimp1, Ak1, Ak3, Ak4, Ak5, Ak9, Akap10, Akap11, Akap13, Akap8, Akap8l, Akap9, Akip1, Akirin1, Akirin2, Akr1b1, Akr7a5, Akt1, Akt1s1, Alad, Alas1, Alcam,
Aldh16a1, Aldh18a1, Aldh1l2, Aldh2, Aldh3a2, Aldh6a1, Aldh7a1, Aldoa, Aldoc, Alg1, Alg11, Alg12, Alg13, Alg2, Alg3, Alg6, Alg8, Alg9, Alkbh1, Alkbh2, Alkbh3, Alkbh7, Alkbh8, Alms1, Alox5ap,
Alpk1, Als2, Alyref, Alyreffm1, Ambra1, Amdhd1, Amer3, Amfr, Amotl1, Ampd2, Amz1, Amz2, Anapc1, Anapc10, Anapc11, Anapc13, Anapc15, Anapc16, Angel1, Angel2, Ank1, Ank2, Ank3, Ankfy1, Ankib1,
Ankk1, Ankle1, Ankle2, Ankmy2, Ankrd13a, Ankrd13b, Ankrd13c, Ankrd13d, Ankrd17, Ankrd24, Ankrd26, Ankrd28, Ankrd33b, Ankrd35, Ankrd37, Ankrd40, Ankrd42, Ankrd44, Ankrd46, Ankrd54, Ankrd55, Ankrd6, Anln, Ano10, Anp32a,
Anp32b, Anp32e, Antkmt, Anxa11, Aox1, Ap1b1, Ap1g1, Ap1g2, Ap1m1, Ap1s1, Ap2a2, Ap2b1, Ap2m1, Ap2s1, Ap3b1, Ap3d1, Ap3m1, Ap3s1, Ap3s2, Ap4e1, Ap4m1, Ap4s1, Ap5b1, Ap5m1, Ap5s1,
Ap5z1, Apba1, Apba3, Apex1, Aph1a, Aph1c, Api5, Aplp2, Apmap, Apobec1, Apold1, Apoo, App, Appbp2, Appl1, Appl2, Aprt, Aqp11, Aqp8, Aqr, Araf, Arap1, Arcn1, Arel1, Arf1,
Arf2, Arf4, Arf6, Arfgap1, Arfgap2, Arfgap3, Arfgef1, Arfip2, Arfrp1, Arglu1, Arhgap1, Arhgap11a, Arhgap12, Arhgap15, Arhgap18, Arhgap23, Arhgap26, Arhgap27, Arhgap29, Arhgap30, Arhgap33, Arhgap35, Arhgap39, Arhgap4, Arhgap45,
Arhgap9, Arhgdia, Arhgdib, Arhgdig, Arhgef1, Arhgef10l, Arhgef2, Arhgef39, Arhgef7, Arid1a, Arid1b, Arid2, Arid3b, Arid4a, Arid4b, Arih1, Arih2, Ark2n, Arl14ep, Arl16, Arl4d, Arl5b, Arl5c, Arl6ip1, Arl6ip4,
Arl6ip6, Arl8b, Armc10, Armc2, Armc6, Armc9, Armcx5, Armh1, Armh3, Arpc1b, Arpc3, Arpc4, Arpc5, Arpc5l, Arpp19, Arrb1, Arrdc1, Arrdc2, Arrdc3, Arsk, Art5, Asap1, Asb1, Asb13, Asb3,
Asb6, Asb7, Asb8, Ascc1, Ascc3, Asf1a, Ash2l, Asic4, Asl, Asns, Asphd1, Aspscr1, Asrgl1, Ass1, Asxl2, Atad2b, Atad3a, Atad5, Atf2, Atf4, Atf5, Atf6, Atf7, Atf7ip, Atg101,
Atg12, Atg13, Atg14, Atg16l1, Atg4a, Atg4b, Atg4c, Atg5, Atg7, Atg9b, Atic, Atl2, Atl3, Atm, Atmin, Atosa, Atosb, Atp11b, Atp11c, Atp13a1, Atp13a2, Atp13a3, Atp1a1, Atp1b2, Atp23,
Atp2a2, Atp2b1, Atp2b4, Atp2c1, Atp4a, Atp5f1a, Atp5f1b, Atp5f1c, Atp5f1d, Atp5f1e, Atp5if1, Atp5mc1, Atp5mc2, Atp5mc3, Atp5me, Atp5mg, Atp5mj, Atp5mk, Atp5pb, Atp5pf, Atp6v0a1, Atp6v0a2, Atp6v0b, Atp6v0e, Atp6v1a,
Atp6v1b2, Atp6v1c1, Atp6v1d, Atp6v1f, Atp6v1g1, Atp6v1h, Atp7a, Atp7b, Atp8a1, Atp8b2, Atp8b3, Atp9b, Atpaf1, Atpaf2, Atpsckmt, Atraid, Atrip, Atrn, Atrnl1, Atxn1l, Atxn2, Atxn2l, Atxn3, Atxn7l1, Atxn7l2,
Atxn7l3, AU040320, Auh, Aup1, Aurka, Aurkaip1, Aurkb, Avil, Avpi1, AW554918, Axdnd1, Axin1, Axin2, Azin1, B230217C12Rik, B230307C23Rik, B2m, B3galnt2, B3galt6, B3gnt2, B3gnt7, B3gnt9, B4galnt1, B4galt3, B4galt5,
B4galt7, B930094E09Rik, B9d1, B9d2, Babam2, Bad, Bag1, Bag2, Bag5, Bahcc1, Baiap2, Bak1, Bambi, Banf1, Bap1, Barhl1, Batf, Baz1b, Bbc3, Bbip1, Bbof1, Bbs1, Bbs12, Bbs4, Bbs5,
Bbs9, Bbx, BC024978, BC025920, BC049762, BC106179, Bcam, Bcap29, Bcap31, Bcar3, Bcas2, Bcat2, Bccip, Bcdin3d, Bckdha, Bckdhb, Bcl10, Bcl11a, Bcl2, Bcl2l1, Bcl2l11, Bcl2l12, Bcl3, Bcl7c, Bcl9,
Bcor, Bcorl1, Bcs1l, Bdh1, Bdh2, Bdp1, Becn1, Bend3, Bend5, Bend6, Bet1, Bhlhe40, Bhlhe41, Bicd2, Bicdl1, Bid, Bin2, Bin3, Birc3, Birc6, Bivm, Blcap, Blm, Blmh, Blnk,
Bloc1s1, Bloc1s3, Bloc1s5, Bloc1s6, Bltp3b, Blvra, Blzf1, Bmf, Bnip2, Bnip3, Bnip3l, Bod1, Bod1l, Bola1, Bola2, Bola3, Bop1, Borcs8, Bphl, Bpnt1, Bpnt2, Bptf, Braf, Brap, Brat1,
Brca1, Brca2, Brcc3, Brd1, Brd10, Brd3, Brd4, Brd8, Brf2, Brip1, Brix1, Brms1, Brox, Brpf1, Brsk2, Brwd3, Bscl2, Bsg, Bst2, Btaf1, Btbd10, Btbd16, Btbd19, Btbd7, Btbd8,
Btbd9, Btc, Btf3, Btg1, Btg2, Btg3, Btn1a1, Btnl10, Btrc, Bub1, Bub1b, Bud13, Bud23, Bysl, C1rl, C2cd2l, C2cd3, C8g, Ca1, Ca12, Ca14, Ca2, Ca5a, Ca7, Ca9,
Caap1, Cab39, Cab39l, Cabcoco1, Cabin1, Cacfd1, Cachd1, Cacna1c, Cacna1e, Cacna1s, Cacnb3, Cacng2, Cacng3, Cactin, Cacul1, Cad, Cage1, Calcoco1, Calcrl, Cald1, Calhm2, Calm1, Calm2, Calm3, Calr,
Camk2a, Camk2d, Camk2g, Camk2n2, Caml, Camsap2, Cand1, Cand2, Cant1, Canx, Cap2, Capn15, Capn2, Capns1, Caprin1, Caprin2, Capza2, Card11, Carf, Carm1, Carmil1, Carmil3, Carnmt1, Caskin2, Casp2,
Casp4, Casp6, Casp7, Casp8, Cast, Castor2, Cat, Catsper2, Catsperd, Catsperg1, Cbarp, Cbfa2t2, Cbfa2t3, Cbfb, Cbl, Cbll1, Cbln3, Cbr4, Cbs, Cbx4, Cbx5, Cbx6, Cbx8, Cby1, Cc2d1b,
Ccar1, Ccar2, Ccdc102a, Ccdc107, Ccdc116, Ccdc120, Ccdc122, Ccdc124, Ccdc126, Ccdc134, Ccdc137, Ccdc146, Ccdc15, Ccdc159, Ccdc163, Ccdc167, Ccdc17, Ccdc171, Ccdc174, Ccdc180, Ccdc181, Ccdc184, Ccdc186, Ccdc191, Ccdc192,
Ccdc22, Ccdc25, Ccdc28a, Ccdc28b, Ccdc30, Ccdc34, Ccdc38, Ccdc39, Ccdc40, Ccdc43, Ccdc47, Ccdc50, Ccdc59, Ccdc6, Ccdc61, Ccdc71, Ccdc74a, Ccdc77, Ccdc86, Ccdc87, Ccdc88a, Ccdc88b, Ccdc88c, Ccdc9, Ccdc92,
Ccdc92b, Ccdc97, Ccin, Ccm2, Ccna2, Ccnb2, Ccnc, Ccnd2, Ccnd3, Ccndbp1, Ccne2, Ccnf, Ccng1, Ccng2, Ccnh, Ccni, Ccnk, Ccnl1, Ccnl2, Ccno, Ccny, Ccp110, Ccpg1, Ccrl2, Ccs,
Ccser2, Cct3, Cct4, Cct5, Cct6b, Cct7, Cct8, Ccz1, Cd151, Cd164, Cd180, Cd200, Cd248, Cd274, Cd2ap, Cd300lf, Cd46, Cd5, Cd52, Cd59a, Cd68, Cd70, Cd79b, Cd80, Cd81,
Cd82, Cd83, Cd9, Cdadc1, Cdan1, Cdc123, Cdc14b, Cdc25a, Cdc25b, Cdc26, Cdc34, Cdc37l1, Cdc42, Cdc42bpa, Cdc42ep4, Cdc42se1, Cdc50a, Cdca3, Cdca4, Cdca5, Cdcp2, Cdh15, Cdin1, Cdipt, Cdiptos,
Cdk1, Cdk10, Cdk11b, Cdk13, Cdk14, Cdk17, Cdk18, Cdk19, Cdk2, Cdk20, Cdk4, Cdk5, Cdk5r1, Cdk5rap1, Cdk5rap3, Cdk6, Cdk7, Cdk8, Cdk9, Cdkal1, Cdkn1b, Cdkn2aip, Cdkn2c, Cdkn2d, Cdkn3,
Cdnf, Cdpf1, Cdr2, Cdt1, Cdv3, Cdyl, Ceacam1, Cebpb, Cebpzos, Cecr2, Celf3, Celf5, Celf6, Cenatac, Cenpa, Cenpb, Cenpc1, Cenpe, Cenpf, Cenph, Cenpi, Cenpk, Cenpn, Cenpp, Cenpu,
Cenpv, Cenpw, Cenpx, Cep104, Cep112, Cep120, Cep128, Cep135, Cep162, Cep164, Cep170, Cep19, Cep192, Cep250, Cep295nl, Cep350, Cep41, Cep44, Cep55, Cep57, Cep57l1, Cep63, Cep68, Cep72, Cep76,
Cep89, Cerkl, Cers1, Cert1, Ces2g, Cetn3, Cetn4, Cfap126, Cfap161, Cfap206, Cfap210, Cfap221, Cfap298, Cfap299, Cfap300, Cfap36, Cfap410, Cfap44, Cfap46, Cfap52, Cfap54, Cfap57, Cfap58, Cfap61, Cfap65,
Cfap69, Cfap70, Cfap74, Cfap97d1, Cfl1, Cflar, Cggbp1, Cgn, Chac1, Chac2, Chadl, Chaf1a, Chaf1b, Chchd1, Chchd2, Chchd2l2, Chchd3, Chchd4, Chchd5, Chchd6, Chchd7, Chd1, Chd1l, Chd2, Chd4,
Chd6, Chd8, Chd9, Chek1, Chek2, Cherp, Chfr, Chka, Chmp2b, Chmp4b, Chmp5, Chmp6, Chmp7, Chn1, Chordc1, Chp1, Chpf, Chpf2, Chst11, Chst12, Chst15, Chsy1, Chtf18, Chtop, Chuk,
Churc1, Ciao1, Ciao2b, Ciao3, Ciapin1, Ciart, Cib1, Cibar1, Cibar2, Cic, Ciita, Cilk1, Cimap2, Cinp, Cip2a, Cipc, Cirbp, Cisd1, Cisd3, Cish, Cit, Cited2, Ciz1, Cks1b, Cks2,
Clasp1, Clasrp, Clca4b, Clcc1, Clcn2, Clcn3, Clcn4, Clcn5, Clcn7, Cldnd1, Clec12a, Clec2d, Clic4, Clip1, Clk1, Clk2, Clk4, Cln3, Cln5, Cln8, Clns1a, Clp1, Clpp, Clpx, Clspn,
Clta, Cltb, Cltc, Cluh, Clybl, Cmas, Cmc1, Cmc2, Cmc4, Cmss1, Cmtm6, Cmtr1, Cmtr2, Cnbp, Cndp2, Cnih4, Cnnm2, Cnnm3, Cnnm4, Cnot1, Cnot10, Cnot11, Cnot12, Cnot6l, Cnot7,
Cnot9, Cnppd1, Cnpy2, Cnpy3, Cnr2, Cnst, Cntnap5c, Cntrl, Cntrob, Coa4, Coa5, Coa6, Coa8, Coasy, Cog2, Cog4, Cog5, Cog6, Cog7, Cog8, Coil, Colec11, Commd1, Commd10, Commd2,
Commd3, Commd5, Commd6, Commd7, Commd8, Commd9, Comtd1, Copb1, Copb2, Cope, Copg1, Copg2, Coprs, Cops2, Cops3, Cops5, Cops6, Cops7a, Cops7b, Cops8, Copz1, Coq10b, Coq2, Coq3, Coq4,
Coq6, Coq8a, Coq9, Coro1a, Coro2a, Coro6, Coro7, Cox10, Cox11, Cox14, Cox15, Cox17, Cox19, Cox4i1, Cox5a, Cox6b1, Cox6b2, Cox6c, Cox7a1, Cox7a2, Cox7a2l, Cox8a, Coxfa4, Cpa3, Cpd,
Cpeb3, Cplane1, Cplane2, Cplx3, Cpne3, Cpne4, Cpne9, Cpox, Cpsf1, Cpsf4, Cpsf7, Cpt2, Cptp, Cpxm1, Cracr2a, Crat, Crbn, Crcp, Creb1, Crebl2, Creg1, Creld1, Creld2, Cript, Crisp2,
Crispld2, Crlf1, Crlf3, Crls1, Crnkl1, Crtc1, Crtc2, Crtc3, Cry2, Crybg2, Cryz, Cryzl1, Cryzl2, Cs, Csde1, Csf1, Csf2rb, Csgalnact2, Csk, Csnk1d, Csnk1g1, Csnk1g3, Csnk2a1, Csnk2a2, Cspp1,
Csrnp2, Csrp1, Csrp2, Cst7, Cstb, Cstf2, Cstf2t, Cstf3, Ctbp1, Ctbp2, Ctbs, Ctc1, Ctcf, Ctdsp1, Cth, Ctnna3, Ctnnbl1, Ctr9, Ctsa, Ctsb, Ctsd, Ctse, Ctsl, Ctss, Ctsz,
Cttn, Ctu1, Ctu2, Ctxn1, Ctxn2, Cuedc2, Cul1, Cul3, Cul4a, Cul4b, Cul5, Cul7, Cul9, Cuta, Cutc, Cux1, Cwc15, Cwc22, Cwc25, Cwc27, Cwf19l2, Cxcr4, Cxcr5, Cyb561, Cyb561d2,
Cyb5d1, Cyb5r1, Cyb5r4, Cyb5rl, Cyc1, Cycs, Cyfip2, Cyhr1, Cyld, Cyp17a1, Cyp4f13, Cyp4f17, Cyp4v3, Cyren, Cyrib, Cystm1, Cyth1, Cyth2, Cyth3, Cyth4, Cytip, Czib, D16Ertd472e, D3Ertd751e, D5Ertd579e,
D630045J12Rik, D8Ertd738e, D930020B18Rik, Daam1, Dact3, Dad1, Dag1, Dalrd3, Dand5, Dap, Dapk2, Dapk3, Dapp1, Dars1, Dazap1, Dbf4, Dbil5, Dbnl, Dbp, Dbr1, Dbt, Dcaf1, Dcaf10, Dcaf11, Dcaf13,
Dcaf6, Dcaf8, Dcakd, Dclk2, Dcp1a, Dcp1b, Dcp2, Dcph1, Dcps, Dctd, Dctn1, Dctn2, Dctn3, Dctn5, Dctn6, Dctpp1, Dcun1d1, Dcun1d2, Dcun1d3, Dcun1d4, Dda1, Ddb1, Ddb2, Ddc, Ddhd2,
Ddi2, Ddias, Ddit3, Ddn, Ddost, Ddt, Ddx1, Ddx10, Ddx19b, Ddx20, Ddx21, Ddx23, Ddx24, Ddx25, Ddx27, Ddx28, Ddx39a, Ddx3x, Ddx3y, Ddx41, Ddx42, Ddx46, Ddx47, Ddx49, Ddx51,
Ddx52, Ddx54, Ddx55, Deaf1, Dedd, Dedd2, Def8, Degs1, Dele1, Dennd10, Dennd2a, Dennd2c, Dennd3, Dennd4b, Dennd6b, Depdc1a, Depdc1b, Depdc5, Depdc7, Deptor, Des, Desi2, Dexi, Dffb, Dgat1,
Dgat2, Dgkg, Dgkq, Dgkz, Dguok, Dhcr7, Dhdds, Dhfr, Dhrs1, Dhrs11, Dhrs3, Dhrs7, Dhtkd1, Dhx15, Dhx29, Dhx30, Dhx32, Dhx34, Dhx36, Dhx37, Dhx38, Dhx40, Dhx57, Dhx8, Diablo,
Diaph3, Dicer1, Dido1, Dimt1, Dio1, Dipk1a, Dis3, Disp1, Disp2, Dixdc1, Dkc1, Dkkl1, Dlg1, Dlgap4, Dlgap5, Dlk2, Dll4, Dlst, Dmac1, Dmac2, Dmac2l, Dmap1, Dmtn, Dmwd, Dmxl2,
Dna2, Dnaaf10, Dnaaf19, Dnaaf3, Dnaaf4, Dnaaf6, Dnah1, Dnah17, Dnai1, Dnai2, Dnai3, Dnai7, Dnaja1, Dnaja2, Dnaja4, Dnajb11, Dnajb12, Dnajb4, Dnajb5, Dnajb6, Dnajb9, Dnajc1, Dnajc10, Dnajc11, Dnajc12,
Dnajc14, Dnajc16, Dnajc17, Dnajc19, Dnajc2, Dnajc21, Dnajc24, Dnajc28, Dnajc3, Dnajc30, Dnajc5, Dnajc6, Dnajc7, Dnajc8, Dnajc9, Dnal1, Dnali1, Dnase1l1, Dnase1l3, Dnhd1, Dnlz, Dnm1, Dnm1l, Dnm2, Dnmt1,
Dnmt3a, Dnpep, Dnttip1, Dock10, Dock2, Dock4, Dock6, Dock7, Dock8, Dock9, Dohh, Dok2, Dok3, Dok4, Dolk, Dolpp1, Donson, Dop1a, Dop1b, Dot1l, Dpagt1, Dpcd, Dpf1, Dpf3, Dph1,
Dph2, Dph3, Dph5, Dph7, Dpm1, Dpm2, Dpm3, Dpp3, Dpp7, Dpp8, Dpp9, Dpy19l1, Dpy19l4, Dpy30, Dpysl2, Dram1, Drap1, Drc11, Drc2, Drc3, Drc4, Drc8, Drosha, Dsn1, Dtd2,
Dtl, Dtx2, Dtx3l, Dtx4, Dtymk, Dus1l, Dus2, Dus4l, Dusp1, Dusp10, Dusp12, Dusp14, Dusp16, Dusp18, Dusp19, Dusp2, Dusp23, Dusp28, Dusp3, Dusp5, Dusp6, Dusp7, Dut, Dvl1, Dydc1,
Dym, Dync2h1, Dync2i1, Dync2li1, Dynlrb2, Dynlt1, Dynlt2b, Dynlt4, Dyrk3, Dzank1, Dzip3, E130116L18Rik, E130208F15Rik, E2f2, E2f3, E2f5, E2f7, E4f1, Eaf2, Ears2, Ebag9, Ebna1bp2, Ebp, Ebpl, Ece1,
Ece2, Ecel1, Ech1, Echs1, Eci1, Ecpas, Ecsit, Ect2, Ect2l, Eda2r, Edem1, Edem2, Edem3, Edrf1, Eed, Eef1a1, Eef1akmt2, Eef1akmt3, Eef1akmt4, Eef1b2, Eef1g, Eef2, Eef2k, Eef2kmt, Eefsec,
Eeig2, Eepd1, Efcab11, Efcab14, Efcab7, Efcab9, Efhd2, Efl1, Efna1, Efr3a, Eftud2, Egf, Egfl7, Egln1, Egr3, Ehbp1, Ehbp1l1, Ehd1, Ehd3, Ehd4, Ehmt1, Eid2b, Eif1, Eif1ad, Eif1ax,
Eif1b, Eif2a, Eif2ak1, Eif2ak2, Eif2ak3, Eif2b1, Eif2b2, Eif2b3, Eif2b4, Eif2b5, Eif2d, Eif2s1, Eif2s2, Eif2s3x, Eif3a, Eif3b, Eif3c, Eif3f, Eif3g, Eif3h, Eif3j1, Eif3k, Eif3l, Eif4a1, Eif4a2,
Eif4a3, Eif4e, Eif4e2, Eif4ebp2, Eif4enif1, Eif4g1, Eif4g2, Eif4g3, Eif4h, Eif5, Eif5a2, Eif5b, Eif6, Eipr1, Elac1, Elac2, Elapor1, Elf4, Elk1, Ell, Ell2, Ell3, Elmo1, Elmod2, Elmod3,
Eloa, Eloc, Elovl1, Elp2, Elp3, Elp6, Emc1, Emc3, Emc4, Emc7, Emc8, Emc9, Eme1, Eme2, Emg1, Eml5, Emp3, Emsy, Enc1, Endog, Engase, Enkd1, Enkur, Enoph1, Entpd1,
Entpd5, Entpd6, Entpd7, Entr1, Entrep3, Eny2, Ep300, Epb41, Epb41l2, Epb41l4b, Epb41l5, Epb42, Epc1, Epg5, Epm2aip1, Epn1, Epn2, Epo, Epop, Eprs1, Eps15l1, Eps8l2, Eral1, Erap1, Erbin,
Erc1, Ercc1, Ercc2, Ercc3, Ercc6, Ercc6l, Ercc8, Erfe, Erg28, Ergic1, Ergic3, Erh, Eri1, Eri2, Eri3, Erich6, Erlec1, Erlin1, Erlin2, Ermap, Ermp1, Ero1b, Erp29, Erp44, Erv3,
Esco2, Esf1, Espl1, Espn, Esrra, Esyt1, Esyt2, Etaa1, Etf1, Etfa, Etfb, Etfdh, Etfrf1, Ets1, Etv4, Etv5, Etv6, Evi2a, Evi2b, Evi5, Evi5l, Ewsr1, Exd1, Exd2, Exo5,
Exoc1, Exoc2, Exoc3, Exoc5, Exoc7, Exoc8, Exosc1, Exosc3, Exosc4, Exosc5, Exosc7, Exosc9, Ext2, Extl2, Eya3, Ezh1, Ezh2, Ezr, F2r, F3, Fa2h, Faah, Faap100, Faap20, Faap24,
Fadd, Faf1, Faim, Fam107b, Fam110a, Fam117a, Fam120b, Fam120c, Fam133b, Fam13b, Fam151b, Fam162a, Fam167a, Fam168b, Fam169b, Fam171a1, Fam171a2, Fam171b, Fam174c, Fam185a, Fam193a, Fam193b, Fam204a, Fam20b, Fam216a,
Fam219a, Fam219b, Fam220a, Fam222a, Fam227a, Fam229b, Fam234a, Fam32a, Fam3b, Fam3c, Fam50a, Fam53a, Fam53b, Fam53c, Fam76a, Fam76b, Fam89a, Fam89b, Fam8a1, Fam90a1b, Fam98a, Fam98b, Fan1, Fanca, Fancb,
Fancd2, Fancg, Fancm, Far1, Fars2, Fasn, Fastkd3, Fbf1, Fbxl13, Fbxl14, Fbxl18, Fbxl2, Fbxl20, Fbxl3, Fbxl5, Fbxl6, Fbxl8, Fbxo10, Fbxo22, Fbxo24, Fbxo25, Fbxo30, Fbxo31, Fbxo32, Fbxo33,
Fbxo34, Fbxo38, Fbxo42, Fbxo45, Fbxo46, Fbxo47, Fbxo48, Fbxo5, Fbxo7, Fbxo8, Fbxo9, Fbxw10, Fbxw11, Fbxw17, Fbxw2, Fbxw4, Fbxw5, Fbxw7, Fbxw8, Fcf1, Fcgr1, Fcgr4, Fcho1, Fchsd1, Fcsk,
Fdps, Fdx1, Fdx2, Fdxacb1, Fdxr, Fem1a, Fem1b, Fen1, Fer1l5, Fermt3, Ferry3, Fez2, Fgd3, Fgd5, Fgf15, Fgfbp3, Fgfr2, Fgfr3, Fgfrl1, Fgl2, Fhad1, Fhip1b, Fhip2a, Fhl3, Fibp,
Ficd, Fig4, Fignl1, Fimp1, Fis1, Fitm2, Fkbp11, Fkbp15, Fkbp1b, Fkbp4, Fkbp7, Fkbp8, Flad1, Flcn, Flii, Flna, Flot2, Flt3, Flt3l, Flvcr1, Fmnl3, Fmo5, Fmr1, Fn3k, Fn3krp,
Fnbp1, Fnbp4, Fndc11, Fnip2, Fnta, Fntb, Fosb, Fosl2, Foxa3, Foxj1, Foxj3, Foxk2, Foxn2, Foxo3, Foxo4, Foxo6, Foxp1, Foxp4, Foxred1, Foxred2, Fpgs, Fpgt, Frat1, Frat2, Frg2f1,
Frmd8, Frrs1, Frs3, Fry, Fscn1, Fsip1, Fstl3, Fth1, Ftsj1, Fubp1, Fubp3, Fus, Fuz, Fxn, Fxr2, Fxyd5, Fyb1, Fyco1, Fyttd1, Fzr1, G2e3, G430095P16Rik, G6pc3, G6pdx, Gaa,
Gabarapl2, Gabpa, Gabpb2, Gabrd, Gadd45a, Gadd45b, Gadd45g, Gak, Galk2, Galns, Galnt2, Galnt6, Galnt7, Galr3, Galt, Gamt, Ganc, Gapdh, Gapvd1, Gar1, Garin1a, Garre1, Gars1, Gata1, Gata3un,
Gatad1, Gatad2a, Gatad2b, Gatb, Gatc, Gatd1, Gatd3a, Gba1, Gbf1, Gbgt1, Gbp6, Gcat, Gcc1, Gcc2, Gclm, Gcn1, Gdap2, Gdf1, Gdf5, Gdf9, Gdi1, Gdi2, Gdpgp1, Gem, Gemin6,
Gemin7, Get3, Get4, Gfap, Gfer, Gfi1b, Gfm1, Gfod2, Gfpt1, Gfpt2, Gfus, Ggact, Ggct, Ggnbp1, Ggt7, Ggta1, Ghdc, Ghitm, Gid8, Gimap5, Gin1, Ginm1, Gins1, Gins2, Gins3,
Gins4, Gipc1, Git1, Git2, Gk5, Glb1, Glb1l, Glcci1, Glce, Gle1, Glg1, Gli1, Gli2, Glipr1, Glipr2, Glis1, Glmn, Glmp, Glo1, Glod4, Glrx5, Gls, Gls2, Glt28d2, Gltp,
Glul, Gm10642, Gm11175, Gm12258, Gm14137, Gm14401, Gm14418, Gm14548, Gm15557, Gm16253, Gm17324, Gm20431, Gm20458, Gm20479, Gm20517, Gm20532, Gm20661, Gm20695, Gm20715, Gm21974, Gm21981, Gm26620, Gm26938, Gm26965, Gm27021,
Gm27029, Gm28041, Gm28042, Gm28043, Gm28047, Gm28051, Gm28778, Gm29427, Gm29609, Gm2a, Gm37240, Gm37988, Gm42688, Gm42791, Gm42878, Gm42957, Gm43302, Gm43552, Gm43738, Gm44503, Gm49342, Gm49486, Gm5113, Gm527, Gm5444,
Gm5447, Gm5464, Gm5475, Gm5617, Gm6034, Gm6658, Gm7008, Gm9776, Gm9903, Gm9958, Gm9978, Gmeb1, Gmeb2, Gmfg, Gmip, Gmnn, Gmppa, Gmppb, Gmpr2, Gna12, Gna15, Gnai3, Gnaq, Gnas, Gnat2,
Gnaz, Gnb1, Gnb2, Gne, Gng2, Gng7, Gng8, Gngt2, Gnl1, Gnl2, Gnl3, Gnl3l, Gnpat, Gnpda1, Gnptab, Gns, Golga1, Golga3, Golga4, Golga5, Golga7, Golgb1, Golt1b, Gon7, Gorab,
Gorasp2, Gosr1, Gosr2, Got2, Gp5, Gpaa1, Gpam, Gpat4, Gpatch2, Gpatch2l, Gpatch3, Gpatch4, Gpbp1, Gpbp1l1, Gpd2, Gphn, Gphr, Gpi1, Gpkow, Gpn1, Gpn2, Gpn3, Gpr107, Gpr132, Gpr137,
Gpr137c, Gpr146, Gpr155, Gpr180, Gpr3, Gpr35, Gpr55, Gprasp1, Gprc5a, Gpsm1, Gpsm2, Gpt2, Gpx4, Gramd1c, Gramd2b, Gramd4, Grb2, Grb7, Grcc10, Grhl1, Grina, Gripap1, Grk4, Grk6, Grm8,
Grn, Grpel2, Grsf1, Grwd1, Gsdmd, Gse1, Gsk3a, Gsk3b, Gsn, Gspt1, Gsr, Gss, Gstcd, Gstm1, Gstm4, Gstm5, Gstm7, Gsto1, Gstt2, Gtf2a1, Gtf2a2, Gtf2b, Gtf2e1, Gtf2f1, Gtf2h1,
Gtf2h2, Gtf2h3, Gtf2h5, Gtf2ird1, Gtf2ird2, Gtf3a, Gtf3c2, Gtf3c3, Gtf3c4, Gtf3c5, Gtf3c6, Gtpbp1, Gtpbp2, Gtpbp3, Gtpbp4, Gtse1, Gucd1, Guk1, Gyg1, Gypc, Gys1, Gzf1, Gzmk, H13, H1f2,
H1f4, H2-T22, H2-T23, H2ac11, H2ac13, H2ac18, H2ac22, H2ac23, H2ac25, H2ac4, H2ac6, H2ac7, H2ac8, H2aj, H2ax, H2bc12, H2bc3, H2bc4, H2bc7, H4c1, Hacd2, Hace1, Hadha, Hadhb, Hagh,
Harbi1, Hat1, Haus1, Haus2, Haus5, Haus7, Haus8, Hax1, Hbegf, Hbp1, Hbs1l, Hcfc1r1, Hcfc2, Hcls1, Hcst, Hdac11, Hdac4, Hdac5, Hdc, Hddc3, Hdgf, Hdgfl2, Hdhd2, Hdhd3, Hdlbp,
Heatr1, Heatr5a, Hebp1, Heca, Hectd3, Hectd4, Helb, Helq, Hemk1, Hepacam2, Herc1, Herc4, Herpud1, Herpud2, Hes1, Hes2, Hexa, Hexd, Hexim2, Hey2, Hgs, Hhex, Hibadh, Hibch, Hic1,
Hid1, Hif1a, Hif1an, Hif3a, Hinfp, Hint3, Hipk2, Hirip3, Hist1h2ap, Hivep3, Hjurp, Hk1, Hkdc1, Hlf, Hltf, Hlx, Hmbox1, Hmbs, Hmcn2, Hmg20a, Hmg20b, Hmgb1, Hmgcl, Hmgcs1, Hmgn2,
Hmgn3, Hmgxb4, Hmmr, Hmox1, Hmox2, Hmx2, Hnrnpa1, Hnrnpa3, Hnrnpab, Hnrnpdl, Hnrnpf, Hnrnph1, Hnrnpk, Hnrnpll, Hnrnpr, Hnrnpu, Hnrnpul1, Hoga1, Homer1, Homer3, Homez, Hook2, Hopx, Hormad2, Hoxc10,
Hoxc5, Hoxc6, Hp1bp3, Hpcal1, Hpf1, Hpn, Hps4, Hps5, Hps6, Hras, Hrh3, Hrob, Hs6st1, Hsbp1, Hscb, Hsd17b10, Hsd17b11, Hsd17b12, Hsd17b14, Hsd17b4, Hsdl2, Hsf1, Hsf4, Hsp90aa1, Hsp90ab1,
Hsp90b1, Hspa13, Hspa14, Hspa4l, Hspa5, Hspa8, Hspa9, Hspbap1, Hspbp1, Hspd1, Hspe1, Hspg2, Htra2, Hus1, Hus1b, Huwe1, Hyal2, Hyal3, Hycc1, Hydin, Hyi, Hyls1, Hyou1, Iah1, Iars1,
Iars2, Iba57, Ibtk, Ica1, Icam1, Icam2, Icam5, Ice1, Icmt, Id2, Id3, Idh1, Idh2, Idh3b, Idh3g, Idnk, Idua, Ier2, Ier3ip1, Ier5l, Ifi27, Ifih1, Ifitm2, Ifnar1, Ifnar2,
Ifngr1, Ifngr2, Ifrd1, Ifrd2, Ift122, Ift172, Ift20, Ift22, Ift25, Ift27, Ift38, Ift43, Ift46, Ift52, Ift54, Ift56, Ift57, Ift70b, Ift74, Ift81, Iftap, Igbp1, Igfals, Igfbp2, Igfbp3,
Ighmbp2, Igkv11-125, Igsf11, Igsf9, Ik, Ikbip, Ikbkb, Ikbke, Ikbkg, Ikzf2, Ikzf3, Ikzf5, Il10rb, Il12a, Il12rb1, Il12rb2, Il15ra, Il16, Il1rap, Il2rb, Il4, Il4i1, Il4ra, Il6ra, Il6st,
Il9r, Ilf2, Ilf3, Immp2l, Imp3, Impa2, Impdh1, Impdh2, Inafm2, Incenp, Ing1, Ing2, Ing4, Ing5, Inhca, Inka1, Inka2, Ino80e, Inpp4a, Inpp4b, Inpp5b, Inpp5e, Inppl1, Insl6, Insr,
Ints1, Ints10, Ints11, Ints12, Ints14, Ints2, Ints3, Ints4, Ints5, Ints6, Ints6l, Intu, Invs, Ip6k2, Ipo13, Ipo4, Ipo9, Ipp, Ippk, Iqce, Iqcg, Iqch, Iqck, Iqgap1, Iqgap3,
Iqsec1, Irak1, Irak1bp1, Irak2, Irak4, Irf1, Irf2, Irf2bpl, Irf4, Irf5, Irf7, Irf9, Irs2, Isca2, Iscu, Isg20l2, Isoc2a, Isoc2b, Ist1, Isy1, Itch, Itfg1, Itfg2, Itgav, Itgb1bp1,
Itgb2, Itgb3, Itgb3bp, Itgb7, Itm2c, Itpa, Itpk1, Itpr1, Itpr3, Itprip, Itpripl1, Itpripl2, Itsn1, Ivd, Ivns1abp, Izumo4, Jade1, Jade2, Jade3, Jagn1, Jak1, Jakmip2, Jarid2, Jdp2, Jmjd1c,
Jmjd4, Jmjd6, Jmjd7, Jmjd8, Jmy, Josd1, Josd2, Jpt2, Jrkl, Jtb, Jun, Junb, Kank2, Kansl1, Kansl2, Kars1, Kash5, Kat14, Kat5, Kat6a, Kat6b, Kat8, Katna1, Katnal1, Katnal2,
Kazald1, Kazn, Kbtbd2, Kbtbd3, Kbtbd4, Kbtbd8, Kcna7, Kcnab2, Kcne3, Kcnh6, Kcnj10, Kcnk10, Kcnk5, Kcnn4, Kcnq1, Kctd13, Kctd14, Kctd18, Kctd5, Kctd6, Kdelr2, Kdm1a, Kdm2b, Kdm3b, Kdm4c,
Kdm4d, Kdm6b, Kdm8, Kdsr, Keap1, Kel, Khdc4, Khdrbs1, Khk, Khnyn, Kiaa0895, Kidins220, Kif11, Kif15, Kif16b, Kif17, Kif18b, Kif19a, Kif20a, Kif20b, Kif21b, Kif23, Kif26a, Kif2a, Kif2c,
Kif3a, Kif3b, Kif5b, Kif7, Kifc2, Kifc5b, Kin, Klc1, Klf10, Klf11, Klf13, Klf16, Klf5, Klhdc10, Klhdc3, Klhdc4, Klhdc8b, Klhl10, Klhl11, Klhl12, Klhl17, Klhl18, Klhl20, Klhl23, Klhl24,
Klhl25, Klhl26, Klhl28, Klhl36, Klhl42, Klhl6, Klhl7, Klhl9, Kmt2a, Kmt2b, Kmt2e, Kmt5a, Kmt5c, Knop1, Knstrn, Kntc1, Kpna1, Kpna2, Kpnb1, Kri1, Krit1, Krt88, Krtcap2, Krtcap3, Ksr1,
Kti12, Ktn1, Kxd1, Kyat1, L2hgdh, L3hypdh, L3mbtl2, Lacc1, Lactb, Lactb2, Lamp1, Lamtor1, Lamtor4, Lamtor5, Lancl1, Lap3, Laptm4a, Large2, Larp1, Larp1b, Larp7, Lars2, Las1l, Lasp1, Lat2,
Lats1, Lbhd1, Lbr, Lca5, Lcmt2, Lcor, Lcorl, Lcp1, Ldah, Ldb1, Ldha, Ldlrad3, Ldlrap1, Lef1, Lefty1, Lemd2, Lemd3, Leng8, Letm1, Letmd1, Lfng, Lgals3, Lgals3bp, Lgals7, Lgals8,
Lgr4, Lhfpl2, Lhpp, Lhx3, Lias, Liat1, Lig1, Lig3, Lilra6, Lima1, Limk2, Lin28b, Lin37, Lin52, Lin54, Lin7c, Lins1, Lipe, Lipg, Lipt1, Lipt2, Lix1, Llgl2, Llph, Lman1,
Lmbrd2, Lmln, Lmna, Lmnb1, Lmnb2, Lmo2, Lmo4, Lmtk2, Lnpep, Lnpk, Lonp1, Lonp2, Lpin1, Lpin2, Lrch4, Lrfn4, Lrguk, Lrif1, Lrig2, Lrp11, Lrp12, Lrp5, Lrp6, Lrp8, Lrpprc,
Lrr1, Lrrc10b, Lrrc14, Lrrc24, Lrrc27, Lrrc28, Lrrc32, Lrrc40, Lrrc41, Lrrc42, Lrrc45, Lrrc47, Lrrc51, Lrrc56, Lrrc57, Lrrc61, Lrrc63, Lrrc66, Lrrc73, Lrrc75a, Lrrc8a, Lrrc8b, Lrrc8c, Lrrc8d, Lrrcc1,
Lrrfip1, Lrrfip2, Lrriq3, Lrrk1, Lrsam1, Lsm10, Lsm11, Lsm12, Lsm14a, Lsm14b, Lsm3, Lsm4, Lsm5, Lsm7, Lsm8, Lsp1, Lss, Lta4h, Ltbr, Ltc4s, Ltk, Ltn1, LTO1, Ltv1, Luc7l,
Lurap1, Ly6e, Ly6k, Ly75, Ly9, Lyar, Lyl1, Lypla1, Lypla2, Lyrm1, Lyrm4, Lyrm7, Lysmd1, Lysmd4, Lyst, Lzic, Lztfl1, Lztr1, Lzts1, Lzts2, M6pr, Macir, Maco1, Macrod1, Mad1l1,
Mad2l1bp, Madd, Maea, Maf1, Mafa, Maff, Mafg, Magoh, Magohb, Mall, Malsu1, Maml1, Man1a, Man2b1, Man2b2, Manba, Manbal, Manf, Map10, Map1a, Map1lc3b, Map2k3, Map2k4, Map2k5, Map2k6,
Map2k7, Map3k1, Map3k10, Map3k12, Map3k14, Map3k2, Map3k3, Map3k6, Map3k7, Map3k8, Map4, Map4k1, Map6, Mapda, Mapk10, Mapk11, Mapk1ip1l, Mapk6, Mapk7, Mapk8ip2, Mapkap1, Mapkapk2, Mapkapk3, Mapkapk5, Mapre1,
Mapre3, Marchf3, Marchf8, Marf1, Mark2, Mark3, Mark4, Mars2, Marveld1, Marveld2, Marveld3, Mast2, Mast3, Mast4, Mastl, Mat2a, Mat2b, Matcap1, Matr3, Mavs, Max, Mbd2, Mbd4, Mbd5, Mbip,
Mblac2, Mbnl1, Mbnl2, Mboat1, Mboat7, Mbtd1, Mbtps1, Mc1r, Mccc2, Mcee, Mcfd2, Mcl1, Mcm10, Mcm2, Mcm3, Mcm3ap, Mcm4, Mcm7, Mcm8, Mcmbp, Mcoln1, Mcoln2, Mcph1, Mcrip1, Mcrs1,
Mcts1, Mcub, Mdh1, Mdm2, Mdn1, Mdp1, Me2, Mea1, Meaf6, Meak7, Mecr, Med10, Med13, Med14, Med15, Med17, Med18, Med20, Med24, Med25, Med27, Med28, Med29, Med31, Med4,
Med6, Med7, Med8, Med9, Mef2a, Mef2b, Mef2c, Megf9, Meig1, Meiob, Meis1, Meis3, Memo1, Men1, Mepce, Mesd, Metap1, Metap1d, Metap2, Metrn, Mettl1, Mettl13, Mettl14, Mettl15, Mettl16,
Mettl18, Mettl2, Mettl21a, Mettl22, Mettl23, Mettl25, Mettl25b, Mettl28, Mettl3, Mettl4, Mettl5, Mettl6, Mettl9, Mex3a, Mex3c, Mex3d, Mfap1a, Mfap1b, Mfap3l, Mfge8, Mfn1, Mfsd1, Mfsd11, Mfsd12, Mfsd2a,
Mfsd2b, Mga, Mgat1, Mgat2, Mgat4a, Mgat4b, Mgat5, Mgll, Mgme1, Mgst3, Mia2, Mia3, Mib1, Mical1, Micos10, Micos13, Micu1, Micu2, Mid1ip1, Mideas, Midn, Mief1, Mief2, Mien1, Mif,
Miga1, Miga2, Mindy3, Minpp1, Mipol1, Mitd1, Mitf, Mix23, Mknk1, Mknk2, Mkrn2, Mlf1, Mlf2, Mlh3, Mlkl, Mllt1, Mllt10, Mllt11, Mlst8, Mlxip, Mlycd, Mmaa, Mmachc, Mmadhc, Mmgt1,
Mmgt2, Mmp27, Mmut, Mnat1, Mnd1, Mnmip1, Mns1, Mob1a, Mob1b, Mob2, Mob3a, Mob3b, Mob3c, Mob4, Mocos, Mocs1, Mocs2, Mocs3, Mogs, Mok, Mon1b, Mon2, Morf4l1, Morf4l2, Morn1,
Morn2, Morn5, Mosmo, Mospd2, Mpc1, Mpdu1, Mpg, Mphosph10, Mphosph8, Mpi, Mplkip, Mpp1, Mpp3, Mprip, Mpst, Mpv17, Mpv17l, Mpz, Mr1, Mre11a, Mreg, Mrgbp, Mrgpre, Mri1, Mrm1,
Mrm2, Mrm3, Mrnip, Mroh6, Mroh8, Mrpl1, Mrpl12, Mrpl13, Mrpl14, Mrpl15, Mrpl16, Mrpl17, Mrpl18, Mrpl2, Mrpl20, Mrpl21, Mrpl23, Mrpl24, Mrpl27, Mrpl28, Mrpl3, Mrpl30, Mrpl32, Mrpl33, Mrpl35
